Organism: Rattus norvegicus
Source: miEAA, GO Annotations indirect mature

microRNAs (4):
- rno-miR-150-5p
- rno-miR-203a-3p
- rno-miR-29a-3p
- rno-miR-29b-3p

microRNA set: positive regulation of lymphangiogenesis (GO:1901492)
